neutrophil differentiation
Xenopus tropicalis, Gene Ontology annotations

The process in which a myeloid precursor cell acquires the specialized features of a neutrophil.

Identifier: GO:0030223
Synonyms: neutrophil cell differentiation; neutrophil granulocyte differentiation; neutrophil granulocytopoiesis
Parent terms: is a granulocyte differentiation
Aspect: biological process
Evidence codes: ISS sequence or structural similarity

Genes annotated directly (1):
- jagn1 (jagunal homolog 1): acts upstream of or within, ISS
